# Arsenic Poisoning

Organism: Homo sapiens
Source: Rat Genome Database disease ontology annotations
Evidence codes: EXP inferred from experiment; IEP expression pattern; ISO sequence orthology

Disorders associated with acute or chronic exposure to compounds containing ARSENIC (ARSENICALS) which may be fatal. Acute oral ingestion is associated with gastrointestinal symptoms and an encephalopathy which may manifest as SEIZURES, mental status changes, and COMA. Chronic exposure is associated with mucosal irritation, desquamating rash, myalgias, peripheral neuropathy, and white transverse (Mees) lines in the fingernails. (Adams et al., Principles of Neurology, 6th ed, p1212)

Genes annotated directly (71):
- IL1RN (interleukin 1 receptor antagonist): EXP from CTD PMID:16835338
- ALAD (aminolevulinate dehydratase): ISO PMID:19022878
- GADD45B (growth arrest and DNA damage inducible beta): EXP from CTD PMID:16835338
- MIR145 (microRNA 145): EXP from CTD PMID:29705342
- METTL14 (methyltransferase 14, N6-adenosine-methyltransferase non-catalytic subunit): EXP from CTD PMID:35226250
- ID2 (inhibitor of DNA binding 2): EXP from CTD PMID:16835338
- HSPA1B (heat shock protein family A (Hsp70) member 1B): EXP from CTD PMID:16835338
- N4BP2L2 (NEDD4 binding protein 2 like 2): EXP from CTD PMID:16835338
- USO1 (USO1 vesicle transport factor): EXP from CTD PMID:16835338
- TNIK (TRAF2 and NCK interacting kinase): EXP from CTD PMID:16835338
- NDUFB8 (NADH:ubiquinone oxidoreductase subunit B8): EXP from CTD PMID:16835338
- RGS1 (regulator of G protein signaling 1): EXP from CTD PMID:16835338
- NLRP3 (NLR family pyrin domain containing 3): EXP from CTD PMID:35226250
- PNP (purine nucleoside phosphorylase): EXP from CTD PMID:18414634
- AKAP9 (A-kinase anchoring protein 9): EXP from CTD PMID:16835338
- TRAPPC10 (trafficking protein particle complex subunit 10): EXP from CTD PMID:16835338
- TNF (tumor necrosis factor): EXP from CTD PMID:16835338
- PELI1 (pellino E3 ubiquitin protein ligase 1): EXP from CTD PMID:16835338
- AQP9 (aquaporin 9): EXP from CTD PMID:19805235
- SSBP1 (single stranded DNA binding protein 1): EXP from CTD PMID:16835338
- GOLGA4 (golgin A4): EXP from CTD PMID:16835338
- ERCC1 (ERCC excision repair 1, endonuclease non-catalytic subunit): EXP from CTD PMID:12569548
- MT1A (metallothionein 1A): EXP from CTD PMID:19953893
- CRP (C-reactive protein): EXP from CTD PMID:22521605
- ZNF267 (zinc finger protein 267): EXP from CTD PMID:16835338
- PFKFB3 (6-phosphofructo-2-kinase/fructose-2,6-biphosphatase 3): EXP from CTD PMID:16835338
- CXCL2 (C-X-C motif chemokine ligand 2): EXP from CTD PMID:16835338
- CD83 (CD83 molecule): EXP from CTD PMID:16835338
- SKIL (SKI like proto-oncogene): EXP from CTD PMID:16835338
- TP53 (tumor protein p53): EXP from CTD PMID:18621066
- RFX3 (regulatory factor X3): EXP from CTD PMID:16835338
- IGF2BP2 (insulin like growth factor 2 mRNA binding protein 2): EXP from CTD PMID:35226250
- TNFAIP6 (TNF alpha induced protein 6): EXP from CTD PMID:16835338
- KRT10 (keratin 10): EXP from CTD PMID:19953893
- TRA2A (transformer 2 alpha homolog): EXP from CTD PMID:16835338
- PTX3 (pentraxin 3): EXP from CTD PMID:16835338
- AS3MT (arsenite methyltransferase): EXP from CTD PMID:21447609
- GSR (glutathione-disulfide reductase): ISO PMID:25209654
- ZNF331 (zinc finger protein 331): EXP from CTD PMID:16835338
- CCL20 (C-C motif chemokine ligand 20): EXP from CTD PMID:16835338
- CD44 (CD44 molecule (IN blood group)): EXP from CTD PMID:16835338
- INPP5A (inositol polyphosphate-5-phosphatase A): EXP from CTD PMID:25759212
- SOX18 (SRY-box transcription factor 18): EXP from CTD PMID:16835338
- NR4A2 (nuclear receptor subfamily 4 group A member 2): EXP from CTD PMID:16835338
- KCNJ2 (potassium inwardly rectifying channel subfamily J member 2): EXP from CTD PMID:16835338
- CCL3L3 (C-C motif chemokine ligand 3 like 3): EXP from CTD PMID:16835338
- USP13 (ubiquitin specific peptidase 13): EXP from CTD PMID:16835338
- TAF1D (TATA-box binding protein associated factor, RNA polymerase I subunit D): EXP from CTD PMID:16835338
- MINPP1 (multiple inositol-polyphosphate phosphatase 1): EXP from CTD PMID:16835338
- ZFAND6 (zinc finger AN1-type containing 6): EXP from CTD PMID:16835338
- ERCC3 (ERCC excision repair 3, TFIIH core complex helicase subunit): EXP from CTD PMID:12569548
- ERCC4 (ERCC excision repair 4, endonuclease catalytic subunit): EXP from CTD PMID:12569548
- ATXN7 (ataxin 7): EXP from CTD PMID:16835338
- CXCL3 (C-X-C motif chemokine ligand 3): EXP from CTD PMID:16835338
- UBE2E1 (ubiquitin conjugating enzyme E2 E1): EXP from CTD PMID:16835338
- MIR155 (microRNA 155): IEP PMID:27913196
- IER3 (immediate early response 3): EXP from CTD PMID:16835338
- CCRL2 (C-C motif chemokine receptor like 2): EXP from CTD PMID:16835338
- IL1A (interleukin 1 alpha): EXP from CTD PMID:16835338
- SOD2 (superoxide dismutase 2): EXP from CTD PMID:16835338
- SFPQ (splicing factor proline and glutamine rich): EXP from CTD PMID:16835338
- MAPT (microtubule associated protein tau): treatment, ISO PMID:40204291
- SRP68 (signal recognition particle 68): EXP from CTD PMID:16835338
- IL1B (interleukin 1 beta): EXP from CTD PMID:16835338
- RUFY3 (RUN and FYVE domain containing 3): EXP from CTD PMID:16835338
- RNF20 (ring finger protein 20): IEP PMID:21136906
- CDKN1A (cyclin dependent kinase inhibitor 1A): IEP PMID:11860939
- CCL4 (C-C motif chemokine ligand 4): EXP from CTD PMID:16835338
- MTHFR (methylenetetrahydrofolate reductase): EXP from CTD PMID:24384392
- PIAS1 (protein inhibitor of activated STAT 1): EXP from CTD PMID:16835338
- PDE4B (phosphodiesterase 4B): EXP from CTD PMID:16835338

Identifier: DOID:9007964
Synonyms: Arsenical Neurotoxicity Syndrome; Arsenical Neurotoxicity Syndromes; Arsenic Encephalopathies; Arsenic Encephalopathy; Arsenic-Induced Polyneuropathies; Arsenic Induced Polyneuropathy
Parent terms: is a Poisoning; is a Heavy Metal Poisoning, Nervous System
